Organism: Homo sapiens
Source: DisGeNET, all sources
Class: Congenital Abnormality

Score 0.1 to 0.3 (2):
- TWIST2 (twist family bHLH transcription factor 2)
- PHGDH (phosphoglycerate dehydrogenase)

Score below 0.1, mostly text-mined (18):
- CARD16 (caspase recruitment domain family member 16)
- ACACA (acetyl-CoA carboxylase alpha)
- BBS2 (Bardet-Biedl syndrome 2)
- COMT (catechol-O-methyltransferase)
- DSG1 (desmoglein 1)
- EEF1A2 (eukaryotic translation elongation factor 1 alpha 2)
- EGFR (epidermal growth factor receptor)
- GRIA1 (glutamate ionotropic receptor AMPA type subunit 1)
- PAEP (progestagen associated endometrial protein)
- STAT1 (signal transducer and activator of transcription 1)
- TPO (thyroid peroxidase)
- TWIST1 (twist family bHLH transcription factor 1)
- BMS1 (BMS1 ribosome biogenesis factor)
- ABCB6 (ATP binding cassette subfamily B member 6 (LAN blood group))
- ASPSCR1 (ASPSCR1 tether for SLC2A4, UBX domain containing)
- FRAS1 (Fraser extracellular matrix complex subunit 1)
- CMT2G
- ZFPM2-AS1 (ZFPM2 antisense RNA 1)

Disease: Ablepharon
UMLS: C0266574
